Transcription factor: ZNF296 (zinc finger protein 296)
Species: Homo sapiens
Database: ChEA3, ARCHS4 co-expression library
Content: the 300 genes whose expression follows the factor's most closely across public RNA-seq samples

Co-expressed genes (300):
KHDC1L, FOXR1, PRAMEF18, PRAMEF19, PRAMEF20, ALPG, PRAMEF5, TPRX2, PRAMEF25, PRAMEF6, PRAMEF22, ZSCAN4, PRAMEF4, ZSCAN5B, MBD3L2, DUXA, PRAMEF11, PRAMEF26, PRAMEF15, LEUTX, KHDC1P1, TPRX1, SSU72L5, DUXB, SNAI1P1,
MBD3L5, PRAMEF9, SSU72L4, PRAMEF14, PRAMEF36P, PRAMEF12, PRAMEF33, SOX15, PRAMEF10, DNMT3L, KDM4E, MBD3L3, FAM151A, PRAMEF2, ZNF735, BECN2, SSU72L2, PRAMEF27, TRIM51BP, FRAT2, MRPL12, PRAMEF28P, HNRNPCL3, RFPL4A, PRAMEF17,
MRPS12, C1DP2, PRR13, PRAMEF8, DNAJC15, DPRX, IMPDH1, C1DP4, PDCL3, PRAMEF13, TRIM53AP, RFPL4AL1, BRDT, TRIM75, HNRNPCL1, KLRG2, OXT, KLF17, MYBL2, PRELID3BP4, CSK, PRSS41, TRIM43B, SRM, MIIP,
TRIM49C, RBM42, MRPL4, PRAMEF7, ZSCAN5C, SNRPA, SSU72L6, RNF126, TRIM43, DPPA3, TRIM51FP, TRABD, UBTFL5, HNRNPCL2, KLF16, SF3A2, FAM90A28P, PRAMEF34P, NCLN, SNAPC2, TRIM60, CCNA1, ZNF280A, CDT1, TRIM53CP,
C1QBP, RFPL4B, TRIM49, RPL18, CD79A, CCNE1, TRIM49D2, RAB35, PRAMEF1, ARGFX, ATXN2L, SF3B4, LSP1, WDR5, AURKAIP1, TEAD4, RPUSD1, ZNF723, TFEB, UNC93B1, CYBA, TRIM49D1, PTPN6, CORO1A, ADRM1,
SHKBP1, HNRNPCL4, SNRPB, DDX54, PRR14, PFN1, RPL28, CHERP, FAM90A27P, CD37, PHOSPHO1, OAZ1, RHOG, GRK2, CLPP, DOK3, SH3BP1, SERTAD3, TRIM51, DPPA3P2, HASPIN, WAS, CCDC86, PCBP1, ZNF679,
MOB3A, RPL8, GRK6, MRPL38, RGS19, GRWD1, ZNF581, TRIM51CP, RPS15, RNF167, GMIP, A4GALT, SLC25A6, POP7, ITIH6, RAC2, DDX39A, RRP9, POLR2E, RPL29, PRELID1, HPDL, PRCC, SLC25A1P4, TACC3,
MRPS34, PKMYT1, NSUN5, SLC66A2P1, NOC4L, RAVER1, BAK1, PPP6R1, SSU72L3, FRG2EP, KLF18, RPS5, MCM5, SRRT, TRIM28, EIF3G, LIMD2, DDX49, NCF1C, WDR18, REEP4, VASP, EFHD2, ARHGAP45, KHDC3L,
UBALD2, DCAF15, CDC34, RRP7A, RFPL1, SPI1, HNRNPAB, H2AX, SIPA1, NLRP2, MED25, SART1, SASH3, FXYD4, RAB5C, MKNK2, BCL2L12, TALDO1, GPSM3, SYNGR2, CCDC97, CHCHD10, ICAM3, ALYREF, RAD51,
HSPBP1, RIN3, CD19, MYO1G, PRR23B, IRF5, MRPL37, FMNL1, SHISA5, BLK, IL17B, COPE, CNNM3, NCF1, LAPTM5, ZNF598, RPS6KA1, NPM3, RBM14, NDOR1, IMP3, ZNF865, FBRS, ADAM8, ARHGAP4,
DHX34, RBM38, ATAD3B, TRIM64FP, TUFM, FRAT1, PRKD2, UBTFL1, CTDNEP1, ZNF787, SMARCD2, RPS9, GNB2, TRMT61A, ELF4, MRPS2, LRRC61, CD74, NFKB2, ELL, CCDC124, TYK2, PIK3R6, NUDC, MED26,
LMAN2, RFPL2, NLRP7, PTK2B, YDJC, ARRB2, PPP1R35, CTSLP1, PPP4C, BYSL, RPL23AP8, ZDHHC18, GLI1, NOB1, NADK, BOP1, TOP1MT, DPPA5, FCER2, NRROS, LGALS9, SNX8, FGD3, RALY, NUP210
